Organism: Gallus gallus
Source: Gene Ontology annotations
Aspect: biological process
Evidence codes: IEA electronic annotation

Genes annotated directly (3):
- DCP1A: involved in, IEA
- DCPS (decapping enzyme, scavenger): involved in, IEA
- NUDT12 (nudix hydrolase 12): involved in, IEA

Further genes annotated to more specific terms (9):
LSM1, EDC4, CNOT7, PATL2, DCP2, CNOT4, EDC3, DCP1B, PATL1

GO term: mRNA methylguanosine-cap decapping
Cleavage of the 5'-methylguanosine-cap of an mRNA. The methylguanosine-cap is present at the 5'-end of eukaryotic mRNAs. Decapping inactivates translation initiation and promotes 5'-to-3' decay of mRNA.
Identifier: GO:0110156
Parent terms: is a mRNA metabolic process; is a RNA decapping
Child terms with annotated genes: deadenylation-dependent decapping of nuclear-transcribed mRNA (8); deadenylation-independent decapping of nuclear-transcribed mRNA (5)
